GO term: protein deglutathionylation
Species: Arabidopsis thaliana
Database: Gene Ontology annotations
Description: The protein modification process in which a glutathione molecule is removed from a protein amino acid by breaking a disulfide linkage.
Identifier: GO:0080058
Synonyms: protein amino acid deglutathionylation
Parent terms: is a protein modification process
Aspect: biological process
Evidence codes: IDA direct assay

Shown not to apply (2):
- CXXS2 (C-terminal cysteine residue is changed to a serine 2): involved in, IDA PMID:18384502
- CXXS1 (C-terminal cysteine residue is changed to a serine 1): involved in, IDA PMID:18384502
